Gene set: Abnormal Retina Rod Cell Outer Segment Morphology MP:0008456
Species: Mus musculus
Database: Enrichr library MGI Mammalian Phenotype Level 4 2024
Set type: genes associated with a phenotype
Resource: http://www.informatics.jax.org/

Genes (18):
Cerkl Cln8 Cngb1 Rho Fmr1 Mfsd2a Msi1 Ntrk2 Pank2 Prcd Prom1 Prph2 Sag Rom1 Rpe65 Rpgr Samd7 Sema4a
